Organism: Mus musculus
Source: Gene Ontology annotations
Aspect: cellular component
Evidence codes: EXP inferred from experiment; IBA biological aspect of ancestor; IDA direct assay; IEA electronic annotation; ISO sequence orthology; ISS sequence or structural similarity

Genes annotated directly (16):
- Aim2 (absent in melanoma 2): part of, EXP PMID:19158679; EXP PMID:27846608; IEA; ISO
- Casp1 (caspase 1): part of, ISO
- Casp4 (caspase 4, apoptosis-related cysteine peptidase): part of, EXP PMID:25119034; IEA; ISO
- Ddx3x (DEAD box helicase 3, X-linked): part of, EXP PMID:31511697; IEA
- Dhx33 (DEAH-box helicase 33): part of, ISS; IEA; ISO
- Gsdmd (gasdermin D): part of, EXP PMID:26611636; IEA
- Mefv (Mediterranean fever): part of, ISO
- Nlrc4 (NLR family, CARD domain containing 4): part of, EXP PMID:21874021; EXP PMID:21918512; EXP PMID:26585513; IEA; 1 more
- Nlrp1a (NLR family, pyrin domain containing 1A): part of, ISS; IEA; ISO
- Nlrp1b (NLR family, pyrin domain containing 1B): part of, ISS; IEA; ISO
- Nlrp3 (NLR family, pyrin domain containing 3): part of, EXP PMID:14688236; EXP PMID:23502856; EXP PMID:26098997; IDA PMID:30248149; 2 more
- Nlrp6 (NLR family, pyrin domain containing 6): part of, IDA PMID:30248149; EXP PMID:34678144; ISS; IBA; 2 more
- Nlrp9a (NLR family, pyrin domain containing 9A): part of, IBA; ISO
- Nlrp9b (NLR family, pyrin domain containing 9B): part of, ISS; IBA; IEA; ISO; 1 more
- Nlrp9c (NLR family, pyrin domain containing 9C): part of, IBA; ISO
- Pycard (PYD and CARD domain containing): part of, IDA PMID:30248149; EXP PMID:32424362; EXP PMID:34678144; IEA; 1 more

Further genes annotated to more specific terms (6):
Casp12, Naip1, Naip2, Naip5, Naip6, Naip7

GO term: canonical inflammasome complex
A cytosolic protein complex that is capable of activating caspase-1.
Identifier: GO:0061702
Parent terms: is a protein-containing complex; part of cytosol
Child terms with annotated genes: IPAF inflammasome complex (7); NLRP1 inflammasome complex (6); NLRP3 inflammasome complex (8); AIM2 inflammasome complex (3); NLRP6 inflammasome complex (2)
